GO term: bicellular tight junction assembly
Species: Bos taurus
Database: Gene Ontology annotations
Description: The aggregation, arrangement and bonding together of a set of components to form a tight junction, an occluding cell-cell junction that is composed of a branching network of sealing strands that completely encircles the apical end of each cell in an epithelial sheet.
Identifier: GO:0070830
Synonyms: tight junction formation
Parent terms: is a tight junction assembly; part of apical junction assembly
Aspect: biological process
Evidence codes: IBA biological aspect of ancestor; IDA direct assay; IEA electronic annotation; ISS sequence or structural similarity

Genes annotated directly (7):
- ARL2 (ADP ribosylation factor like GTPase 2): involved in, IDA PMID:17704193
- CLDN1 (claudin 1): involved in, IBA; IEA
- CLDN3 (claudin 3): involved in, IBA; IEA
- CLDN6 (claudin 6): involved in, IBA
- OCEL1 (occludin/ELL domain containing 1): involved in, IBA
- RAB13 (RAB13, member RAS oncogene family): involved in, IEA; ISS
- TBCD (tubulin folding cofactor D): involved in, IDA PMID:17704193; IBA

Genes annotated directly: involved in, IEA (7):
- CDH5 (cadherin 5)
- ECT2 (epithelial cell transforming 2)
- GRHL2 (grainyhead like transcription factor 2)
- OCLN (occludin)
- PAK2 (p21 (RAC1) activated kinase 2)
- PECAM1 (platelet and endothelial cell adhesion molecule 1)
- RAMP2 (receptor activity modifying protein 2)
